Gene set: GOBP_PHOSPHOLIPID_HOMEOSTASIS
Species: Mus musculus
Database: MSigDB 2026.2.Mm, GO biological process
Description: phospholipid homeostasis
Exact source: GO:0055091

Members (20):
- Itgb6 (integrin beta 6)
- Lipg (lipase G, endothelial type)
- Angptl3 (angiopoietin-like 3)
- Osbpl11 (oxysterol binding protein-like 11)
- Fabp3 (fatty acid binding protein 3, muscle and heart)
- Tgfb1 (transforming growth factor, beta 1)
- Tlcd1 (TLC domain containing 1)
- Abca3 (ATP-binding cassette, sub-family A member 3)
- Lyst (lysosomal trafficking regulator)
- Abcg1 (ATP binding cassette subfamily G member 1)
- Slc25a46 (solute carrier family 25, member 46)
- Abca1 (ATP-binding cassette, sub-family A member 1)
- Rcn3 (reticulocalbin 3, EF-hand calcium binding domain)
- Hnf4a (hepatic nuclear factor 4, alpha)
- Gpam (glycerol-3-phosphate acyltransferase, mitochondrial)
- Osbpl9 (oxysterol binding protein-like 9)
- Osbpl10 (oxysterol binding protein-like 10)
- Tlcd2 (TLC domain containing 2)
- Apoa1 (apolipoprotein A-I)
- Abcb11 (ATP-binding cassette, sub-family B member 11)
